microRNA set: RP3-341D10.4
Species: Homo sapiens
Database: miEAA, NPInter precursor

microRNAs (1):
- hsa-mir-30c-1
